Organism: Homo sapiens
Source: Harmonizome dataset TargetScan Predicted Nonconserved microRNA Targets
Set type: microRNA
Association: target gene-microRNA associations predicted using nonconserved miRNA seed sequences
Measurement: association by computational motif search

Genes (629):
FCHO2, ACSBG2, BIRC6, FAM157B, BBS5, H2AZ2, MTDH, WASHC3, YJU2, SPMIP5, HBEGF, EFS, VSNL1, CDH8, ARMH4, RGS9BP, CYP3A5, CD5L, FMNL2, SLC6A15, EPB41, PRKD3, ESRRB, MBNL3, DLL3,
UNC45B, CTNNA2, ATM, DDX60, DNASE2, DIPK1A, ZNF286B, ZNF286A, MAF, RIOK2, CDKAL1, LCE3E, DGKI, LACTB, NRG1, SLN, SAR1B, GAPT, SAMSN1, LOC653486, SNX15, RASL11B, HOXB13, ZDHHC14, EPHA1,
SH3BGRL, ERBB2, CRY2, RBM3, MYO5C, SMUG1, KCNK13, TCHH, NPAP1, OPA3, PLEKHG4B, STOML3, MBTPS1, KDSR, AIP, MCM4, NACC1, NPY1R, S100A11, PTEN, CDH17, ITPRIPL2, RPS27A, TNPO1, ADGRF1,
KRT19, RECQL4, ZNF211, TBC1D26, PSMC3IP, FAM181A, POP1, PRSS16, DHRSX, INA, CD22, PEG10, GDF6, CHST7, NAA16, SLX4, SSTR5, TOMM20, NF2, DEF8, WHAMM, AP4S1, CARD19, RUNDC3A, POLG,
GRIK3, PTTG1IP, ARL6IP6, EYA2, SYN3, FAM117A, TMEM161B, POFUT1, FERMT1, CRIP2, ZNF649, KHK, COX14, NAA11, HAS3, AMZ1, C16orf46, SLC26A8, TEAD3, XIRP1, COPA, SIGLEC11, FCRL2, C8orf34, NCOA2,
FSIP1, FOXF2, HABP4, EIF4E, CHST14, SCGB1C1, SCN2B, CETN2, SCN2A, TSPAN16, MXRA8, PSMD5, ST7L, SNRNP40, PPFIBP1, TBC1D2B, UGT3A1, C9orf50, CCDC92, SNCA, PWP2, TATDN2, CFAP77, GNAT1, ACOX1,
TCEAL2, SCN8A, ZNF850, NAGK, DSTN, FOXE3, VPS13B, PHLPP2, TRNAU1AP, IL5RA, CEP170B, AAR2, INO80, TYW1, DORIP1, RPP14, GABRA4, COL4A2, CRTAP, TYW1B, DGCR2, TCF19, ZNF106, RHOD, BCL11B,
LRIG3, PLXNA1, GALNT7, VPS39, CD320, CHAD, PNPLA2, F8, KCNJ5-AS1, CALU, SORBS2, CHPF, MICU1, CNNM2, C10orf90, ARMC10, RND2, SMPDL3B, MCEMP1, ANTXR1, AEBP1, CERKL, CSF1, KLHDC10, GYPA,
EDA, TMEM248, P2RX6, RNF13, CHST15, EDAR, BRF1, NOD1, FAXC, UBE2G1, GTPBP1, SLC19A4P, EHD1, HM13, SLC12A4, RBM15B, SEC24A, CX3CL1, ATP11A, SLC25A47, ZC3H11A, OXSR1, TRIM17, ARAP2, ASRGL1,
CD96, MARCHF9, COLQ, PIK3AP1, PLEKHA7, FBXW8, ZSCAN22, LRRC8C, PCBP3, ATF7, CRAT, ME1, ARSD, CHAC1, DCTPP1, NSMF, CD300A, RAP2A, MAGI1, CAP2, WNT4, CHID1, SLC5A5, EVC, FBXO46,
CHST10, UBE2G2, PLD6, AGBL5, SLC4A4, HGH1, AIRIM, CABP5, KLHL12, ANO10, UAP1L1, MCTP2, CXCR1, TAOK2, PML, MCM8, C6orf132, BBIP1, DERL3, TPP1, MYLK, WSB2, GULP1, PTGER3, ADAMTSL3,
TNFRSF1B, C18orf63, TUSC2, VCP, CAPN15, RALGDS, PPP2CB, GOLM2, TRAIP, SIPA1L1, MRPL10, MED8, TMEM201, SESN2, CRISP1, SCARB1, DNAJC5B, CCDC174, SNX19, KIF17, LMAN1, FDXACB1, CHMP1A, KRT82, ZNF623,
GCM1, APOL2, DMAC1, LYPLAL1, IL21R, DNASE1L1, SQSTM1, PHF23, ZSCAN29, ZNF320, APPL1, NHLRC2, LRP5L, PLAC9, CCDC93, NHERF4, FOLR2, NCOR1, NOX5, NT5DC3, C1orf159, CXCR2, NME4, CLSPN, LINC01600,
TMED9, PGBDF, DCTN3, LRGUK, NAGPA, C18ORF21, PFKL, TRAM1, ADH4, COMMD6, FAT2, CYYR1, SOCS2, TET2, KRTAP4-2, VAPB, MAPK8IP1, XYLT1, WDR76, ALKBH5, NUMA1, MARCHF10, ZC3H4, USP33, INMT,
FUS, NET1, RNF222, DLGAP4, ANKRD49, ZBTB7C, DSC1, FLYWCH1, DSG2, TMEM184C, MAFB, RNPEPL1, NDRG3, XPO7, PIK3R2, SLC34A1, CCDC180, KIF1B, MS4A2, RAD18, ZNF225, KDELR3, GLP1R, ZNF747, GLT1D1,
YEATS4, NFRKB, DPPA4, APOBEC3F, SFRP4, YPEL1, SCN9A, TRIM23, OAT, NHSL1, ZNF251, ATP5IF1, TRIM67, SMAD5, HS6ST1, RFX2, FOSL2, PPME1, PTK2, SLC12A3, TBL1Y, PWWP3B, WDR36, AMT, ACKR2,
PRRT1, KCNS1, RAC1, ASPHD2, ACTR5, WASF2, ATP10B, BPHL, MAGT1, CDH3, MTHFR, NAA30, SLC12A6, SLC17A9, PEX12, ATP6V1D, SEMA4A, SPATA12, SAMD10, TSPAN14, SAMD3, SERPINA1, PIGQ, GGCX, PPM1B,
TRIM66, CYP51A1, TAF4B, SLAMF6, SYNPO2, ZSWIM4, PPP2R2C, PKNOX2, VPS37A, MAF1, CCL22, TBX15, GUF1, CLCN4, ACRBP, MEF2A, PATE3, ARRDC5, PRKAB1, ZNF691, BCKDK, MTURN, PDE7B, ZNF875, SLCO2A1,
PRKAR1A, PTCD1, ABCF2, ALDH1L2, SRSF3, PLOD3, CACNB1, DNAJC5, FAM135B, ATP5MF-PTCD1, SPSB1, ZNF793, CEP135, WIPF3, RWDD2B, HYPK, ZC3H12B, EPHA8, PRUNE1, RHOBTB1, EID1, IGF2, RUNDC3B, IRAK2, VGF,
APOC3, LSM2, ZNF576, SLC17A5, MADCAM1, DDHD2, CCDC97, CTDSP2, LRRC38, PKD1L2, ZNF740, FRG2, RNF185, IFFO1, POU4F1, WBP2, ERAL1, UROC1, PTBP1, EXOC4, URB1, PGR, RTL5, UBL4B, PGF,
ATP8B3, MFSD6L, NATD1, RUNX2, LINC02694, SUMF1, DLG3, SYT15, ZNF488, ASB2, TNPO3, PLA2G3, NICN1, SLK, ASIC2, PRR15, PRKAA2, MDH1B, CDON, DCN, C1RL, GYG2, SURF4, CRELD1, TMA7,
STK17B, CERK, VANGL1, SAP30BP, PATE4, SLC6A17, HRH1, VPS52, PECAM1, PAX8, TERF1, NDUFS7, FRMD7, ARHGEF7, RB1, DRC4, DNAJC15, ANGPT2, CSRNP2, GLRX, TRIM8, DNAJB9, NR1D1, DDIT4L, CASKIN2,
OSBP2, PLEKHN1, CDV3, LARGE2, WFDC13, ZNF609, TICAM2, LIMK2, GTF2IRD1, ERCC1, ELOVL2, TSPAN1, OR2H1, CTDSPL, SPOCD1, TMED7-TICAM2, FLI1, NUMBL, TVP23A, SLF2, JMJD8, CACNA2D1, LEMD1, MTMR8, TCEA2,
TPTE, PEDS1-UBE2V1, CCDC9B, KHSRP, UBE2V1, CDK6, SLC30A6, KTI12, PDPR, S1PR2, SLC1A3, ADGRD1, TPD52, TSPEAR, SUV39H1, RPAIN, ARID4A, CABP4, SCRT2, CAPN7, EHD4, MON2, TRIM46, PASD1, MAGED2,
GPX8, STMN1, TKT, NKAPD1, ATXN7, CDRT15L2, USP36, PIGR, CCDC102A, IFT46, STOML2, PEF1, LIMD1, TXNDC5, MYO10, DCUN1D3, TES, GSTM5, NFATC1, MAPDA, ZNF704, CCDC14, PCOLCE2, HEXA, JCHAIN,
OR7D2, LZTS3, BPIFB2, ESX1

Set: hsa-miR-4736
Link: http://www.targetscan.org/cgi-bin/targetscan/vert_70/targetscan.cgi?mirg=hsa-miR-4736
